# pharyngeal lumen

Organism: Caenorhabditis elegans
Source: WormEnrichr library Anatomy AutoRIF
Set type: genes linked to the term through PubMed papers that mention both

Genes (16):
nas-4 ser-1 chs-1 chs-2 pha-4 wrt-5 fut-8 ceh-28 nas-39 galt-1 pgp-5 hlh-6 lec-10 lec-6 itr-1 nas-7
